# phosphatidylinositol-3,4,5-trisphosphate 5-phosphatase activity

Organism: Xenopus tropicalis
Source: Gene Ontology annotations
Aspect: molecular function
Evidence codes: IBA biological aspect of ancestor; IEA electronic annotation

1,2-diacyl-sn-glycero-3-phospho-(1D-myo-inositol-3,4,5-trisphosphate) + H2O = 1,2-diacyl-sn-glycero-3-phospho-(1D-myo-inositol-3,4-bisphosphate) + phosphate.

Genes annotated directly (2):
- inpp5k (inositol polyphosphate-5-phosphatase K): enables, IBA
- inpp5j (inositol polyphosphate-5-phosphatase J): enables, IBA

Genes annotated directly: enables, IEA (8):
inpp5d, inpp5e, inppl1a, inppl1b, LOC101734556, LOC101734627, LOC116409534, ocrl

Identifier: GO:0034485
Parent terms: is a phosphatidylinositol trisphosphate phosphatase activity; is a phosphatidylinositol phosphate 5-phosphatase activity
